Organism: Mus musculus (genes given as human orthologs)
Source: Harmonizome dataset MPO Gene-Phenotype Associations
Set type: phenotype
Association: gene-phenotype associations from phenotyping studies of knockout mice
Measurement: association by various assays depending on phenotype

Genes (31):
- ATMIN (ATM interactor)
- B9D1 (B9 domain containing 1)
- BICC1 (BicC family RNA binding protein 1)
- C2CD3 (C2 domain containing 3 centriole elongation regulator)
- CCDC40 (coiled-coil domain 40 molecular ruler complex subunit)
- CIMAP3 (ciliary microtubule associated protein 3)
- DLL1 (delta like canonical Notch ligand 1)
- DNAH11 (dynein axonemal heavy chain 11)
- DYNC2LI1 (dynein cytoplasmic 2 light intermediate chain 1)
- FOXJ1 (forkhead box J1)
- IFT122 (intraflagellar transport 122)
- IFT172 (intraflagellar transport 172)
- IFT38 (intraflagellar transport 38)
- IFT54 (intraflagellar transport 54)
- IFT57 (intraflagellar transport 57)
- IFT88 (intraflagellar transport 88)
- INTU (inturned planar cell polarity protein)
- INVS (inversin)
- KIAA0586 (KIAA0586)
- KIF3A (kinesin family member 3A)
- KIF3B (kinesin family member 3B)
- MBD4 (methyl-CpG binding domain 4, DNA glycosylase)
- MKS1 (MKS transition zone complex subunit 1)
- NOTO (notochord homeobox)
- RFX3 (regulatory factor X3)
- TBX6 (T-box transcription factor 6)
- TCTN1 (tectonic family member 1)
- TCTN2 (tectonic family member 2)
- TMEM67 (transmembrane protein 67)
- WDR35 (WD repeat domain 35)
- ZIC3 (Zic family zinc finger 3)

Gene set: abnormal motile primary cilium morphology
any structural anomaly of the cilia of the embryo found on the cells of the embryonic node, which generate flow of extraembryonic fluid surrounding the node in a distinct twirling motion that directs fluid flow asymmetrically across the cellular surface to affect asymmetric body plan organization (Mammalian Phenotype Ontology, MP_0004131)
Link: http://www.informatics.jax.org/searches/Phat.cgi?id=MP:0004131
